Organism: Rattus norvegicus
Source: Gene Ontology annotations
Aspect: biological process
Evidence codes: IBA biological aspect of ancestor; IEA electronic annotation; ISO sequence orthology; ISS sequence or structural similarity

Genes annotated directly (5):
- Atad3a (ATPase family, AAA domain containing 3A): involved in, ISS; IEA; ISO
- Ddrgk1 (DDRGK domain containing 1): involved in, IEA; ISO
- Nck1 (NCK adaptor protein 1): involved in, IBA; IEA; ISO
- Nck2 (NCK adaptor protein 2): involved in, IBA; IEA; ISO
- Ptpn1 (protein tyrosine phosphatase, non-receptor type 1): involved in, IBA; IEA; ISO

Genes annotated directly: involved in, ISO (5):
- Abca7 (ATP binding cassette subfamily A member 7)
- Akt1 (AKT serine/threonine kinase 1)
- Akt2 (AKT serine/threonine kinase 2)
- Akt3 (AKT serine/threonine kinase 3)
- Hspa5 (heat shock protein family A (Hsp70) member 5)

GO term: negative regulation of PERK-mediated unfolded protein response
Any process that stops, prevents or reduces the frequency, rate or extent of the PERK-mediated unfolded protein response.
Identifier: GO:1903898
Synonyms: down regulation of endoplasmic reticulum unfolded protein response; PERK signaling; down regulation of PERK branch of UPR; down regulation of PERK-mediated unfolded protein response; down regulation of PKR-like ER kinase signal transduction; down regulation of UPR signaling by PERK stress sensor; down-regulation of endoplasmic reticulum unfolded protein response; PERK signaling
Parent terms: is a negative regulation of endoplasmic reticulum unfolded protein response; is a regulation of PERK-mediated unfolded protein response
Regulates: negatively regulates PERK-mediated unfolded protein response
